Organism: Macaca mulatta
Source: Gene Ontology annotations
Aspect: biological process
Evidence codes: IBA biological aspect of ancestor; IEA electronic annotation

Genes annotated directly (1):
- SLC25A36 (solute carrier family 25 member 36): involved in, IBA; IEA

GO term: pyrimidine nucleotide import into mitochondrion
The process in which a pyrimidine nucleotide is transported across the mitochondrial inner membrane, into the mitochondrial matrix.
Identifier: GO:1990519
Synonyms: mitochondrial pyrimidine nucleotide import
Parent terms: is a pyrimidine nucleotide transport; is a pyrimidine-containing compound transmembrane transport; is a nucleotide transmembrane transport
